Campomelic dysplasia
Homo sapiens, Orphanet rare diseases and associated genes

A rare skeletal dysplasia characterized by peculiar facial anomalies, Pierre Robin sequence, cleft palate, shortening and bowing of long bones. Sexual ambiguity or female external genitalia is possible in individuals with a male karyotype.

Identifier: ORPHA:140
Parent terms: is a Campomelic dysplasia and related disorders; is a Multiple congenital anomalies/dysmorphic syndrome-intellectual disability; is a Syndrome with 46,XY difference of sex development; is a Genetic multiple congenital anomalies/dysmorphic syndrome-intellectual disability; is a Syndrome with difference of sex development of gynecological interest

Associated genes (1):
- SOX9 (SRY-box transcription factor 9): disease-causing germline mutation(s) (loss of function), PMID:22051515 PMID:20301724
